Organism: Sus scrofa
Source: Gene Ontology annotations
Aspect: biological process
Evidence codes: IEA electronic annotation

Genes annotated directly (2):
- ABCA1 (ATP binding cassette subfamily A member 1): involved in, IEA
- ABCC1 (ATP binding cassette subfamily C member 1): involved in, IEA

Further genes annotated to more specific terms (3):
- ABCA2 (ATP binding cassette subfamily A member 2)
- A0A287AE00
- ABCB1 (ATP-binding cassette, sub-family B (MDR/TAP), member 1)

GO term: sphingolipid translocation
The movement of a sphingolipid molecule from one leaflet of a membrane bilayer to the opposite leaflet.
Identifier: GO:0099039
Parent terms: is a lipid translocation; is a nitrogen compound transport
Child terms with annotated genes: ceramide translocation (3)
